CCDC22
Homo sapiens, miEAA, miRTarBase mature

microRNAs (3):
hsa-miR-1-3p hsa-miR-92b-3p hsa-miR-93-3p
